# Colon Colo-205 BTO:0000179 24h P003894-1

Organism: Homo sapiens
Source: Enrichr library ProteomicsDB 2020
Set type: proteins with high abundance in a cell line or tissue by mass spectrometry
Resource: https://www.proteomicsdb.org/

Genes (194):
CDC42EP4, RASSF7, TINAGL1, ARHGAP39, KRT8, STYXL2, GTF2IRD1, SPTBN1, TMUB2, TBX3, NDEL1, GCLC, RPL7L1, TTC21B, JAG1, CDC42BPA, REEP6, PHLDA1, REST, RPL38, SENP6, COX6A1, QPCT, DCD, UGT8,
YWHAZ, LMTK2, AKR1C3, PSME3, EIF3M, RPL17, IGFBP4, PHF21A, HGD, FBXO11, CTSB, SCAMP2, NAV2, IFNGR1, MBNL2, ANKRD22, TRIM4, HKDC1, RGL2, SDC1, STARD13, ALG3, ATP11A, ITGB8, LGALS3BP,
HMGCS2, MANSC1, GLO1, PTCD1, ANKS4B, SERPINB1, TMEM41B, HMGB1, HDAC4, DNAJC3, CALML3, BCOR, GPX2, TNS4, SNX14, TPPP3, TNRC6C, LYST, TMEM51, GABARAP, CSTB, PDCD6, CASZ1, YWHAQ, MUC1,
SULT2B1, LAD1, TMEM70, LPCAT1, KRT19, MSI2, SIK2, AKR7A3, SDCBP2, ALDH3A1, PLS1, MPST, ITPKA, PDSS1, SACK1F, SLC1A5, MUC13, COG2, YY1AP1, YWHAB, FAM32A, HNRNPF, KRT6B, OSBPL5, ENTPD5,
FAAP100, SYPL1, KDM6A, ANO1, CTNNA2, AIFM2, TNFRSF10A, PHF12, PLXNA2, RPS8, GMDS, RPS10, SLC12A7, UGT1A6, YAF2, KLK6, MTMR10, FOXP4, RPL13A, NME1, FAR1, ARL4C, TUBG1, CALML5, CBFA2T2,
BARD1, LARP6, NDUFB1, AMMECR1, GDPGP1, C2orf72, SREBF2, CLEC11A, EPHB2, S100P, NDRG2, USP40, TST, EVI5, ALG11, MAPRE1, GPA33, MST1R, ARHGEF35, UTS2, ACP3, FAT1, FRK, HSPA12A, TUBAL3,
ANXA4, PRR15L, TMEM62, GPR180, FCER1G, PPP1R1B, HSPH1, VIL1, ZBTB2, TGM3, TNRC18, TALDO1, FCGRT, TUBGCP3, ITM2B, KPNA4, ARHGAP26, DIAPH3, RAD51, RDH10, MT-CO1, AKR1D1, SORBS1, TECR, POLI,
TPT1, MLX, POF1B, TTC39B, PTMA, DPEP1, TRERF1, EPC1, ABCC3, AHDC1, PEDS1, UCHL3, ITGB4, PAFAH2, TPCN1, ADAT1, ALDH1A1, LATS1, TSN
